RP11-362K14.5
Homo sapiens, miEAA, NPInter mature

microRNAs (5):
- hsa-miR-4458
- hsa-miR-139-3p
- hsa-miR-4500
- hsa-miR-582-3p
- hsa-miR-196b-3p
